# congenital myasthenic syndrome 3B

Organism: Mus musculus
Source: Alliance of Genome Resources disease annotations
Evidence codes: IEA electronic annotation

A congenital myasthenic syndrome characterized by autosomal recessive inheritance of postsynaptic neuromuscular junction defects resulting in rapid decay in endplate current and a failure to reach the threshold for depolarization and early onset progressive muscular weakness that has material basis in homozygous or compound heterozygous mutation in the CHRND gene on chromosome 2q37.

Associated genes (1):
- Chrnd (cholinergic receptor, nicotinic, delta polypeptide): implicated via orthology, IEA based on CHRND (Hsa)

Identifier: DOID:0110665
Synonyms: CMS3B; congenital myasthenic syndrome 3B, fast-channel
Parent terms: is a autosomal recessive disease; is a congenital myasthenic syndrome; is a Congenital Myasthenic Syndrome, Fast-Channel
